GO0055072 iron ion homeostasis
Homo sapiens, miEAA, miRWalk GO mature

microRNAs (43):
hsa-let-7b-5p, hsa-miR-1-3p, hsa-miR-106b-5p, hsa-miR-122-5p, hsa-miR-124-3p, hsa-miR-128-3p, hsa-miR-1301-3p, hsa-miR-130b-3p, hsa-miR-132-3p, hsa-miR-133a-3p, hsa-miR-148b-3p, hsa-miR-16-5p, hsa-miR-17-5p, hsa-miR-183-5p, hsa-miR-186-5p, hsa-miR-193b-3p, hsa-miR-196a-5p, hsa-miR-197-3p, hsa-miR-19b-3p, hsa-miR-20a-5p, hsa-miR-21-5p, hsa-miR-22-3p, hsa-miR-25-3p, hsa-miR-26b-5p, hsa-miR-28-3p,
hsa-miR-31-5p, hsa-miR-32-5p, hsa-miR-320a-3p, hsa-miR-324-5p, hsa-miR-331-3p, hsa-miR-335-5p, hsa-miR-346, hsa-miR-375-3p, hsa-miR-421, hsa-miR-484, hsa-miR-501-5p, hsa-miR-590-3p, hsa-miR-7-5p, hsa-miR-766-3p, hsa-miR-92b-3p, hsa-miR-93-5p, hsa-miR-940, hsa-miR-99a-5p
